microRNA set: RP11-580I16.2
Species: Homo sapiens
Database: miEAA, NPInter precursor

microRNAs (2):
hsa-mir-150, hsa-mir-6807
